Phenotype: abnormal glomerular mesangium morphology
Species: Mus musculus
Database: Mouse Genome Informatics, Mammalian Phenotype annotations of single-gene genotypes
Description: any structural anomaly of the inner layer of the glomerulus within the basement membrane surrounding the glomerular capillaries that contain the intraglomerular mesangial cells
Identifier: MP:0011339
Parent terms: is a abnormal renal glomerulus morphology
Child terms with annotated genes: abnormal mesangial cell morphology (38); abnormal mesangial matrix morphology (50); mesangiolysis (11)

Genes whose perturbation gives this phenotype (22):
- Asb4 (ankyrin repeat and SOCS box-containing 4): Asb4<tm1.2Cpat>/Asb4<tm1.2Cpat> PMID:27821757
- Col4a1 (collagen, type IV, alpha 1): Col4a1<tm1.1Ics>/Col4a1<tm1.1Ics> PMID:26260163; Col4a1<tm1.1Ics>/Col4a1<+> PMID:26260163
- Foxc2 (forkhead box C2): Foxc2<tm1Miu>/Foxc2<tm1Miu> PMID:16498405
- Fgl2 (fibrinogen-like protein 2): Fgl2<tm1Pam>/Fgl2<tm1Pam> PMID:18097026
- Ank1 (ankyrin 1, erythroid): Ank1<ity16>/Ank1<ity16> PMID:23390527
- Was (Wiskott-Aldrich syndrome): Was<tm1Sbs>/Was<tm1Sbs> PMID:22079330
- Cd209b (CD209b antigen): Cd209b<tm1.1Cfg>/Cd209b<tm1.1Cfg> PMID:23118208
- Fras1 (Fraser extracellular matrix complex subunit 1): Fras1<bl>/Fras1<tm1.2Pjsc> PMID:22730198
- Rrm2b (ribonucleotide reductase M2 B (TP53 inducible)): Rrm2b<Gt(OST85254)Lex>/Rrm2b<Gt(OST85254)Lex> PMID:15723268
- Jak1 (Janus kinase 1): Jak1<M1Mhda>/Jak1<+> PMID:23791841
- Arhgdia (Rho GDP dissociation inhibitor alpha): Arhgdia<tm1Ytk>/Arhgdia<tm1Ytk> PMID:10498891
- Clu (clusterin): Clu<tm1Jakh>/Clu<tm1Jakh> PMID:11865066
- Cfh (complement component factor h): Cfh<tm1.1Song>/Cfh<tm1.1Song> PMID:28057640
- Lepr (leptin receptor): Lepr<db>/Lepr<db> PMID:36863097
- Pdgfb (platelet derived growth factor subunit B): Pdgfb<tm3.1Cbet>/Pdgfb<tm3.1Cbet> PMID:12897053
- Wipf1 (WAS/WASL interacting protein family, member 1): Wipf1<tm1Geha>/Wipf1<tm1Geha> PMID:17086554
- Rhpn1 (rhophilin, Rho GTPase binding protein 1): Rhpn1<tm1Ktry>/Rhpn1<tm1Ktry> PMID:25071083
- B4galt1 (UDP-Gal:betaGlcNAc beta 1,4- galactosyltransferase, polypeptide 1): B4galt1<tm1Yiw>/B4galt1<tm1Yiw> PMID:17255313
- Nfe2l2 (nuclear factor, erythroid derived 2, like 2): Nfe2l2<tm1Mym>/Nfe2l2<tm1Mym> PMID:11576348
- Dusp22 (dual specificity phosphatase 22): Dusp22<tm1Tht>/Dusp22<tm1Tht> PMID:24714587
- Myo9a (myosin IXa): Myo9a<em1Atuf>/Myo9a<+> PMID:33412162
- Grk6 (G protein-coupled receptor kinase 6): Grk6<tm1.1Mca>/Grk6<tm1.1Mca> PMID:23443560

Further genes annotated to more specific terms (60):
- a (nonagouti)
- Adar (adenosine deaminase, RNA-specific)
- Ager (advanced glycosylation end product-specific receptor)
- Agt (angiotensinogen)
- Apoe (apolipoprotein E)
- Bcl2 (B cell leukemia/lymphoma 2)
- Bcl2l11 (BCL2 like 11)
- Bsg (basigin)
- Cd151 (CD151 antigen)
- Cd2ap (CD2-associated protein)
- Cebpb (CCAAT/enhancer binding protein beta)
- Cfi (complement component factor i)
- Clec2h (C-type lectin domain family 2, member h)
- Col18a1 (collagen, type XVIII, alpha 1)
- Col4a3 (collagen, type IV, alpha 3)
- Col4a4 (collagen, type IV, alpha 4)
- Col4a5 (collagen, type IV, alpha 5)
- Crim1 (cysteine rich transmembrane BMP regulator 1)
- Esr1 (estrogen receptor 1 (alpha))
- Fas (Fas cell surface death receptor)
- Gadd45a (growth arrest and DNA-damage-inducible 45 alpha)
- Gdnf (glial cell line derived neurotrophic factor)
- Gne (glucosamine (UDP-N-acetyl)-2-epimerase/N-acetylmannosamine kinase)
- Gpr4 (G protein-coupled receptor 4)
- Gprc5a (G protein-coupled receptor, family C, group 5, member A)
- Hprt1 (hypoxanthine phosphoribosyltransferase 1)
- Ins2 (insulin II)
- Itga1 (integrin alpha 1)
- Kirrel1 (kirre like nephrin family adhesion molecule 1)
- Lama5 (laminin, alpha 5)
- Lcat (lecithin cholesterol acyltransferase)
- Lep (leptin)
- Lyn (Lyn proto-oncogene, Src family tyrosine kinase)
- Mafb (MAF bZIP transcription factor B)
- Magi2 (membrane associated guanylate kinase, WW and PDZ domain containing 2)
- Mark2 (MAP/microtubule affinity regulating kinase 2)
- Mir192 (microRNA 192)
- Mpv17 (MpV17 mitochondrial inner membrane protein)
- Mta2 (metastasis-associated gene family, member 2)
- Myo1e (myosin IE)
- Ncf2 (neutrophil cytosolic factor 2)
- Nos3 (nitric oxide synthase 3, endothelial cell)
- Notch2 (notch 2)
- Nphs1 (nephrosis 1, nephrin)
- Nphs2 (nephrosis 2, podocin)
- Os (oligosyndactylism)
- Pdgfrb (platelet derived growth factor receptor, beta polypeptide)
- Pik3c2a (phosphatidylinositol-4-phosphate 3-kinase catalytic subunit type 2 alpha)
- Pja2 (praja ring finger ubiquitin ligase 2)
- Pkhd1 (polycystic kidney and hepatic disease 1)
- Pkn1 (protein kinase N1)
- Sctr (secretin receptor)
- Smad3 (SMAD family member 3)
- Syk (spleen tyrosine kinase)
- Tlr7 (toll-like receptor 7)
- Tnfrsf13b (tumor necrosis factor receptor superfamily, member 13b)
- Traf3ip2 (TRAF3 interacting protein 2)
- urehr1
- Vegfa (vascular endothelial growth factor A)
- Wt1 (WT1 transcription factor)
